FKBP15
Homo sapiens, Enrichr library BioPlex 2017

Set type: proteins that physically interact with the named protein or belong to its complex
Resource: http://bioplex.hms.harvard.edu/

Genes (10):
- C1orf87 (chromosome 1 open reading frame 87)
- COMMD10 (COMM domain containing 10)
- EXOC1 (exocyst complex component 1)
- WWOX (WW domain containing oxidoreductase)
- ITPRID2 (ITPR interacting domain containing 2)
- SERPINB2 (serpin family B member 2)
- STX11 (syntaxin 11)
- NUDT12 (nudix hydrolase 12)
- ATP6V0D2 (ATPase H+ transporting V0 subunit d2)
- ZYX (zyxin)
